Disease: visceral leishmaniasis
Species: Homo sapiens
Database: Alliance of Genome Resources disease annotations
Description: A leishmaniasis that is the most severe form of the disease caused by protozoan parasites of the Leishmania genus, resulting in the infection of the internal organs such as liver, spleen and bone marrow. The symptoms include fever, weight loss, and an enlarged spleen and liver.
Identifier: DOID:9146
Synonyms: black fever; infection by visceral leishmaniasis; kala azar
Parent terms: is a bone disease; is a splenic disease; is a liver disease; is a leishmaniasis
Evidence codes: IAGP association of genotype and phenotype; IDA direct assay; IEP expression pattern; IMP mutant phenotype

Associated genes (15):
- HMOX1 (heme oxygenase 1): marker, IEP PMID:23729024
- NFE2L2 (NFE2 like bZIP transcription factor 2): marker, IEP PMID:23729024
- SLC11A1 (solute carrier family 11 member 1): implicated, IAGP PMID:17067929
- LTA (lymphotoxin alpha): implicated, IAGP PMID:12438370
- IL2RB (interleukin 2 receptor subunit beta): implicated, IAGP PMID:17108990
- TNF (tumor necrosis factor): implicated, IAGP PMID:12438370
- CD163 (CD163 molecule): marker, IEP PMID:28355218
- CXCL8 (C-X-C motif chemokine ligand 8): implicated, IDA PMID:32984951; IAGP PMID:25821028
- IL10 (interleukin 10): marker, IEP PMID:29745990
- CSF2 (colony stimulating factor 2): implicated, IDA PMID:8035028
- IL32 (interleukin 32): implicated, IMP PMID:29483288
- CCL4 (C-C motif chemokine ligand 4): marker, IEP PMID:21991751
- HLA-DQA1 (major histocompatibility complex, class II, DQ alpha 1): implicated, IAGP PMID:23291585
- MBL2 (mannose binding lectin 2): implicated, IAGP PMID:22995279; IAGP PMID:26297290; IAGP PMID:17357060 | marker, IEP PMID:17357060; IEP PMID:26297290
- CCR3 (C-C motif chemokine receptor 3): marker, IEP PMID:15379987
